GOBP_POSITIVE_REGULATION_OF_OXIDATIVE_PHOSPHORYLATION
Mus musculus, MSigDB 2026.2.Mm, GO biological process

positive regulation of oxidative phosphorylation

Exact source: GO:1903862

Members (5):
Myc, Myog, Nupr1, Sirt3, Vcp
